congenital myasthenic syndrome 20
Xenopus laevis, Alliance of Genome Resources disease annotations

A congenital myasthenic syndrome characterized by autosomal recessive inheritance of severe hypotonia associated with episodic apnea that has material basis in homozygous or compound heterozygous mutation in the SLC5A7 gene on chromosome 2q12.

Identifier: DOID:0110661
Synonyms: CMS20; congenital myasthenic syndrome 20 presynaptic
Parent terms: is a autosomal recessive disease; is a congenital myasthenic syndrome
Evidence codes: IEA electronic annotation

Associated genes (2):
- slc5a7.L (solute carrier family 5 (sodium/choline cotransporter), member 7 L homeolog): implicated via orthology, IEA based on SLC5A7 (Hsa)
- slc5a7.S (solute carrier family 5 (sodium/choline cotransporter), member 7 S homeolog): implicated via orthology, IEA based on SLC5A7 (Hsa)
